# PMC8200445-JCSM-12-629-s002.xlsx-RET Vs disuse-Unnamed 7 RET

Organism: Homo sapiens
Source: Enrichr library Rummagene kinases
Set type: gene sets mined from supplementary tables of open-access papers
Resource: https://rummagene.com/

Genes (20):
- FKBP1B (FKBP prolyl isomerase 1B)
- TBX2 (T-box transcription factor 2)
- SEPTIN4 (septin 4)
- LGMN (legumain)
- CALR (calreticulin)
- TNFRSF1A (TNF receptor superfamily member 1A)
- MRC2 (mannose receptor C-type 2)
- RUSC1 (RUN and SH3 domain containing 1)
- CTTN (cortactin)
- MYL12A (myosin light chain 12A)
- RAP2B (RAP2B, member of RAS oncogene family)
- EFS (embryonal Fyn-associated substrate)
- PDE2A (phosphodiesterase 2A)
- MYL12B (myosin light chain 12B)
- VSIG4 (V-set and immunoglobulin domain containing 4)
- NID1 (nidogen 1)
- TMEM184B (transmembrane protein 184B)
- CDIPT (CDP-diacylglycerol--inositol 3-phosphatidyltransferase)
- COL14A1 (collagen type XIV alpha 1 chain)
- CYB561 (cytochrome b561)

Study: PMC8200445
